# peroxisome biogenesis disorder 7B

Organism: Homo sapiens
Source: Rat Genome Database disease ontology annotations
Evidence codes: IAGP association of genotype and phenotype

A peroxisomal biogenesis disorder that is characterized by the overlapping phenotypes of neonatal adrenoleukodystrophy and infantile Refsum disease and that has material basis in homozygous or compound heterozygous mutation in the PEX26 gene on chromosome 22q11.21.

Genes annotated directly (1):
- PEX26 (peroxisomal biogenesis factor 26): IAGP from OMIM; IAGP from ClinVar PMID:12851857; IAGP from ClinVar PMID:15542397; 2 more

Identifier: DOID:0081436
Synonyms: PBD7B
Parent terms: is a autosomal recessive disease; is a peroxisomal biogenesis disorder
